# nuclear thyroid hormone receptor binding

Organism: Mus musculus
Source: Gene Ontology annotations
Aspect: molecular function
Evidence codes: IBA biological aspect of ancestor; IDA direct assay; IEA electronic annotation; IPI physical interaction; ISO sequence orthology; ISS sequence or structural similarity

Binding to a nuclear thyroid hormone receptor.

Genes annotated directly (9):
- Med1 (mediator complex subunit 1): enables, ISS; IBA; ISO; IEA
- Med16 (mediator complex subunit 16): enables, ISS; IEA; ISO
- Ncoa6 (nuclear receptor coactivator 6): enables, ISS; ISO
- Ncor1 (nuclear receptor co-repressor 1): enables, IPI with Thrb (has input Thrb) PMID:19052228; IPI with Nr1h3 (has input Nr1h3) PMID:19052228; IDA PMID:8961273; IBA
- Nr0b2 (nuclear receptor subfamily 0, group B, member 2): enables, ISO; IEA
- Nsd1 (nuclear receptor-binding SET-domain protein 1): enables, IPI with UniProtKB:P04625 PMID:9628876
- Nup62 (nucleoporin 62): enables, ISS
- Prmt2 (protein arginine N-methyltransferase 2): enables, ISS; ISO
- Tacc1 (transforming, acidic coiled-coil containing protein 1): enables, IDA PMID:20078863; IBA; ISO

Genes annotated directly: enables, ISO (8):
Fus, Gtf2h1, Hr, Ncoa2, Psmc3ip, Rxra, Rxrb, Trip12

Genes annotated directly: enables, IEA; ISO (12):
- Arid5a (AT-rich interaction domain 5A)
- Brd8 (bromodomain containing 8)
- Gtf2b (general transcription factor IIB)
- Med12 (mediator complex subunit 12)
- Med13 (mediator complex subunit 13)
- Med17 (mediator complex subunit 17)
- Med24 (mediator complex subunit 24)
- Med30 (mediator complex subunit 30)
- Med4 (mediator complex subunit 4)
- Taf11 (TATA-box binding protein associated factor 11)
- Taf7 (TATA-box binding protein associated factor 7)
- Thrap3 (thyroid hormone receptor associated protein 3)

Identifier: GO:0046966
Parent terms: is a nuclear receptor binding
